GABRA4 (Homo sapiens): relations recorded in MSigDB transcription factor motif sets

GABRA4 has its expression controlled by GTF3A; MTF1.